MP_DECREASED_RESPONSE_TO_STRESS_INDUCED_HYPERTHERMIA
Mus musculus, MSigDB 2026.2.Mm, Mammalian Phenotype Ontology

reduction or absence of the expected increase in core body termperature in response to stress or anticipatory anxiety

Exact source: MP:0010167

Members (5):
- Drd1 (dopamine receptor D1)
- Drd2 (dopamine receptor D2)
- Gpr158 (G protein-coupled receptor 158)
- Mchr1 (melanin-concentrating hormone receptor 1)
- Socs7 (suppressor of cytokine signaling 7)
